# Anemia, Pernicious

Organism: Homo sapiens
Source: DisGeNET, all sources
Class: Disease or Syndrome

Score 0.1 to 0.3 (1):
CBLIF

Score below 0.1, mostly text-mined (15):
GAST, TCN2, ATP4A, ATP4B, FUT6, GAD2, HLA-A, MIF, MT3, MTR, TG, TPO, PTPN22, FLVCR1, HT

UMLS: C0002892
